# ZNF669

Organism: Homo sapiens
Source: Harmonizome dataset JASPAR Predicted Human Transcription Factor Targets 2025
Set type: transcription factor
Association: target gene-transcription factor associations predicted using known transcription factor binding site motifs
Measurement: association by computational motif search

zinc finger protein 669.  (NCBI Entrez Gene Database, 79862)

Genes (2500):
SLC39A13-AS1, SYCE3, R3HDM4, CHMP1A, SPATA33, H4C15, DOK7, AGPAT3, RGPD3, PPP2R3B, EMD, SPATC1L, LMBR1, SPAM1, MEX3D, EN2, ADCY5, KIAA1549, ATXN2, RORA, STK24, MAP3K14, RETREG1, TAF4, SLC9A7,
ZNF367, PROC, TSPY10, EFHD2, NAA38, SLIT3, CRAT, GRID1, WNT9A, MFHAS1, ADRA2C, JUND, RNASEH1, GBA2, LHFPL3, NCAPG2, GPSM1, PRKRA, RAB22A, TMEM132C, HID1, RFLNA, POGLUT3, CNIH3, ACTR1B,
ARFGAP2, CARM1, KIF13B, PINX1, NOVA2, BOLA2B, MOAP1, LYSET, VPS37C, SAMD4B, ZCCHC14, ARID4B, KDELR2, TOM1L2, TSHZ3, SUMO2, RNF166, CTU2, SRMS, CIAO1, TMEM127, NACC2, UBL4A, PMEPA1, FRAT2,
CUL3, DENND3, IQSEC1, DAZ3, DAZ1, FAM47E-STBD1, SLTM, SH3D19, WASF1, TNS1-AS1, ZKSCAN2, MLXIPL, SLC22A17, PLPP1, ANKMY1, PJVK, ZXDC, SLC25A6, POLK, ATP13A2, ADCY8, FAM246B, ERRFI1, GJB6, GPNMB,
CEP104, PUS7, TXNRD3, ADCY2, MED13L, RCAN1, ARVCF, SPIRE1, CSNK2A2, CTNNBIP1, PPFIA3, BLTP3B, CHPF, FAM78A, AZIN2, PSTPIP2, DPEP2, TEX30, SLC6A8, RIBC2, SMC1B, CARD19, ERG, DLL4, TRAPPC14,
FMNL3, ATP5ME, MAPK1, SH2D5, ANKRD44, DBN1, KDM2A, TBPL2, PPP1R3G, SMAD2, FZD5, RHBDL3, TRMT61A, PLXND1, RANBP9, SMARCC2, NAT16, ARMCX5-GPRASP2, PNMA1, SALL3, RRAGD, CALHM1, CISD3, SUV39H2, PPAN-P2RY11,
GEMIN4, PTBP1, SLCO3A1, TMEM158, UXS1, TMEM185B, AK8, SLC24A4, CDC40, DDTL, ABLIM2, CHSY1, RGPD2, ITPR2, PKDREJ, VARS1, FAM237A, COMMD3-BMI1, TSC22D1, CLASP1, SLC25A1, SLC45A4, LRP12, KRTAP5-11, LTBP3,
SETD3, PSIP1, RANBP3, GDNF, GIGYF1, BARX1, HOOK3, ZNF362, PRKD2, EPHA1, CNOT6, MGAT4B, PODXL2, SKIL, PTPN21, WDR1, PFN1, IPPK, MROH1, PARD3, TENT5B, FAM171A1, IPO13, MMGT1, ING1,
CACNG8, MAP4K5, LSM14B, ESAM, PRR20E, MIA3, PTGER3, DVL1, OR51S1, BEND7, GPRIN1, SHE, AKAP17A, FMN1, AFF4, ZFP28, NOC2L, BTG3, KCNH8, TFRC, H2AC11, SFTPA2, TNFRSF18, PCBD2, DNAJA2,
LCORL, PLEKHB1, EHMT1, ZHX3, FAM246C, GALNT9, ABO, CHRM4, TRAM1, FOXD2, MSANTD2, SEMA5A, CARD10, PGP, GABBR1, BHLHE40, CDK11A, F8A3, ACOT7, MACROD1, YME1L1, JAKMIP1, SLC25A2, CCDC8, SYNGR1,
SLC25A37, CERK, CDC25B, RNF157, CENPB, TPGS2, AMIGO3, CTRB2, NEURL4, SS18L1, XPO7, TCF24, PI4KA, CTSF, TMEM131, DRC3, SPAG5, UBE2J1, GMFG, VASN, FAM234A, ENTPD6, ENO1, FIBP, MVB12B,
DGCR6L, VAX1, ZNRF1, CREB3L4, PRR23B, DRD4, ATP6V1E2, DFFB, POPDC1, SEMA3F, RECQL4, SRPK1, ROCK1, PRDM5, SSTR4, ATAD3A, SCAF4, BEST4, KLF3, MAGEL2, DPP9, WDR86, CHMP4B, OAZ2, IDH3G,
PITRM1, PMPCA, GGT6, TEX261, ENTR1, ZNF384, TIGD5, FOXO6, PNMA3, TIRAP, GTF2IRD2B, EEF2KMT, DERL3, TREML4, TDRD9, BMF, KDSR, TENT4A, CERS1, DENND6B, JMJD8, FCHSD1, HERC4, LRRC14, GPIHBP1,
ADI1, NUDT19, ZBTB46, ZNF852, B4GALT6, ILKAP, AKAIN1, CRTAC1, TRAM2, WHRN, DAGLB, EGFL7, SMOC1, PPP1CC, SPHKAP, TRAF6, SASH3, RAG1, CT47B1, NR2C2AP, AFAP1L1, SPTLC2, MMP23B, NDUFC2-KCTD14, ZMYND19,
ZMYM5, GCN1, NPIPA2, NAPB, VANGL1, CYP2W1, LILRA4, GATA2, BBLN, TNFRSF12A, TP73, HAGH, MEIS3, BRD7, NAA10, ARHGAP4, CTXND1, TGFB1, LZTS1, MRPL40, PKP2, PPP2R5E, CCNK, AKT1, CELF3,
ENTPD5, SACK1F, TDRKH, UQCRFS1, BBOF1, ZFP41, DDX54, TXN2, SH3GL1, RAI2, PWWP2B, SDC1, ZDHHC3, HELZ, CAMTA2, AKIRIN2, PIK3R5, NIPAL2, MMS19, LAMP2, SOBP, OSER1, CELF6, USP40, MMP28,
KRTAP10-11, XKR5, LPCAT1, FBXL16, CTU1, USP48, YPEL3, FZR1, SAE1, GAREM2, CLDN3, VHL, ZNF667, GRIFIN, MNT, H2BC4, RILPL1, ENOX1, GFRA3, TAMALIN, ASAP1, NCOA2, LRRC32, ZNF337, SLC38A10,
MN1, GINS4, CEBPA, PRKX, ZCCHC24, ELOVL7, TMEM208, TFAP2C, ACD, BLMH, CLSTN1, IRX4, PNMA6A, SHISA8, SLC35E4, PROB1, BHLHE23, NEURL2, MKRN2, PRDM15, WWC3, CS, SPPL3, SPMIP4, ELF4,
FAM174C, PPA1, TMEM164, ARHGAP22, INPPL1, TAFA5, ALDH18A1, CHRNG, CCNF, MIDN, LOC390937, PNCK, PPP1R18, TDRD10, USP17L3, USP17L2, USP17L8, NETO1, CFDP1, RHOC, OPRK1, CCDC71L, TOR4A, TIAL1, LRRC4B,
SMN2, SMN1, NDUFB11, PDE9A, HACL2, SH3BGRL, LCA5L, SLC5A8, IL7, CEP112, IGFBP7, BRAF, ELFN1, VSTM5, ARHGEF1, SBDS, COLGALT2, MAP1LC3B, SYN2, C1QTNF12, SHISA2, SCAMP2, TCERG1L, CORO2B, ZFP36L2,
DESI2, TMX4, UNC13D, CRY1, RAX, CACNA1G, ZNF280D, ETNK2, EML5, KIAA1328, KLHL17, GNG4, CHD3, MYO1E, UCKL1, TMEM238, CEP19, SERPINB9, SYPL1, KIF26B, MAFB, GPR135, AMIGO2, BMP2K, KDM5B,
STX5, PTPRM, NR2F6, RGPD8, SAP30L, CUEDC1, RBM15, FA2H, KLF13, SETBP1, SPO11, USP39, TOMM20, METAP1, USP22, RTN4RL1, FHIT, LRIG3, PPM1M, EIF3J, NELFA, HES5, KDF1, PLEKHH1, RIMKLA,
SDC3, ZNF250, OCIAD2, KLF14, RC3H1, CFAP99, ZBTB21, TPT1, SYCE1, ALS2CL, SPRY4, ZNF438, FOXK2, VEGFB, MRPL36, GPR152, CFAP53, VWCE, RGS11, BAD, TBX6, ZNF865, SH3KBP1, RIPK2, PHKB,
SOX7, SMIM44, SFRP1, CTAG1A, GFPT2, ARHGEF16, RALGAPA2, GJA3, ARHGAP17, PANK3, CDKN2AIP, MAPK9, IRS2, SMG1, SNX13, CORO1C, SPATA2, GPCPD1, HCAR3, PRNP, CHAF1A, PBX3, PIKFYVE, SDF4, TGIF2-RAB5IF,
BCAR3, MRTFA, GOLT1A, DNAAF2, KMT2B, SYDE2, TRAP1, CORO6, PER3, CACNB4, H3C7, SLC4A7, HCAR2, NR2C2, EFCAB14, KCNH6, CDKN1C, PRR23C, RRM2, ACTC1, CHORDC1, ANKRD45, DNAH3, IDH2, C2CD2,
CPEB2, DYNLT3, PSMG2, SALL4, ZNRF3, ANKRD37, ANOS1, CARNMT1, PFN4, NTN3, ZFTRAF1, GSAP, CCDC167, LONRF1, DOCK6, MFGE8, DCAF12L2, GALNT10, VSX1, ABHD16B, BAIAP3, DCHS1, FSCN1, FGFR3, KLF16,
SRSF12, SWSAP1, PPDPF, PAGE1, NELL1, EPHX1, HTR1B, FZD9, PPEF1, FSTL3, CD164L2, CDK5R2, LAMA4, DLGAP1, NOTCH3, SLC22A31, UBE2G1, EIF3CL, HMX1, EIF3D, MFNG, PPP4R1, CHRNB2, SMURF1, MED12,
LRMDA, CAPN5, ITGAE, FAHD1, CENPV, SESTD1, ATP8B2, ARSA, DCUN1D5, NETO2, TFAP4, B4GALNT1, CLTCL1, PHC2, RNF149, ZNF181, SLC6A4, ACVR1, ALDH1L2, KANK3, UPP2, DYNC1H1, TLE7, H2AC19, TMEM179B,
ATP8B3, TANGO2, RCAN2, ZNF555, DEGS2, HOMER1, KCNA3, YRDC, LONP1, KLHL25, CXCL2, AADACL3, TSPAN2, SLC18A3, CRHR1, PHF7, TMED5, TCF15, GSG1L, SUDS3, MRGPRD, GPR146, NOL4L, PTK6, FBLN2,
EEF1A2, KLF2, FZD8, SNX19, PLD5, HP1BP3, CDC42BPB, FOXC1, SOS2, HSPA12B, UFSP2, GLTP, CFAP96, FSTL4, PIGZ, GAPDHS, ADRA2B, EPB41L2, PAFAH1B3, ZNF558, MBD3L1, COQ10B, NCAPD3, LY6H, GOLGA8B,
TSPYL5, MMACHC, ATRAID, UXT, EPHX3, CENPVL3, TMEM276-ZFTRAF1, FBXO33, DNAAF3, GLIS1, CRB2, PEMT, FOSL1, C1QTNF5, MAT2A, IRX1, KIAA0930, DIRAS1, SSTR3, STKLD1, MOCOS, NOP53, BPNT2, RPLP1, TMEM121B,
BEX2, MCL1, KCNK12, BRF1, AJUBA, ING3, RBFOX1, LIN28A, NBEAL2, EML3, UNC119, ZNRD2, ETHE1, CLMN, KIF25, B3GALT6, C1QL2, TMBIM6, DHRS4L2, MZT2A, RHOG, KMT2C, MLXIP, CDK9, OTUD4,
B4GALT4, PRKCZ, LSM4, EMX2, TRAPPC10, OSBPL8, PDZD4, DDN, DENND2D, AQP5, PLEKHH3, UBTD1, HOXD13, FAAP24, CARS2, TMEM50B, AP1M2, TUT4, CAMTA1, MAP3K10, B4GALT1, PRRX2, TPM2, GGACT, CDK3,
PABPC1, RPL26, CCDC178, SLC2A13, ZNF282, SYT7, BRD1, FYN, HDGFL3, CFAP418, RAB8A, PRDM2, PGBD5, NANOS1, SPTBN5, VMAC, TRIM25, ANK1, NEUROG3, EHD4, IGFBPL1, TPRG1L, ASPNAT, OTUD1, HTRA2,
EGLN2, CPSF7, NINJ1, SDHAF2, PYCR2, HSPA5, SLC34A3, PPP6R1, SLC20A2, LMAN1, LGALS7B, FXYD6-FXYD2, SEPTIN5, CHKA, ATRNL1, FYCO1, ELAVL3, ATP5F1B, N4BP2L1, IPMK, DLX2, CHN1, TMEM271, MAPK12, TK1,
SGSH, MAP2K7, AFMID, NFKBIA, SLC46A2, HDGFL2, SCX, LRRC75A, ARFRP1, ZNF598, SNAPC4, PTPRU, FARP2, SLC12A7, POLGARF, USF3, GBX2, NCOA3, DENND1B, REPS1, CPEB3, AMELY, TMEM89, ARHGAP8, MARCHF5,
TSR3, GNPTG, SMIM29, RNF208, PARD6A, RASD1, NANOS3, NPLOC4, FANK1, ZNF703, FOXO4, DHX32, ABCA3, RPL35, KPTN, SHC3, BRSK2, SOS1, MCTP1, MROH6, FBXO21, FLT4, PODNL1, SH3GLB2, MAPK8,
HSPE1, SHISA5, CNN1, CHST14, ZNF296, CIB1, PKMYT1, ADAMTS2, FNBP4, DECR2, TMEM52, TRIM71, KLF12, MTMR12, PAXX, MARCHF4, ENKD1, GIT2, FAM89A, SRD5A2, ADAM33, ITSN2, RPLP2, NDUFA13, ZNF469,
TBC1D10B, MGAT5B, TMEM11, MYL11, FZD10, ABHD17B, ANKRD33B, MXD4, DRAP1, TMEM185A, HDHD3, DYNC2I2, PRDM16, HECTD4, SLC26A9, CHEK2, CCDC102A, TRABD2B, TBC1D20, ADGRL1, CTNND2, EXD3, SQSTM1, NOXA1, HSPE1-MOB4,
CEP57, LILRA6, GALNTL6, SHKBP1, TRPT1, UBAP2, USP42, TEX10, BTG1, EFNB1, GSX1, ACSL6, ATP6V0C, LEPROT, PPP2R2D, TTC39A, ABCB9, ARAP3, GABRQ, SUGP2, JDP2, SLC13A5, RMND5A, CD58, KDM4D,
CWC15, CERT1, MBOAT2, SALL2, LAD1, PTPRS, ULK3, ELOVL4, ADRA2A, NKX2-5, HES6, CIAO3, MTURN, CFAP410, LINGO1, GAL3ST3, SOX10, ING5, HOXA4, PRPF8, MYL12A, CCT6B, GPSM3, HAPSTR1, FASN,
GTF2A1, TPST1, MOB3B, HHEX, GNA11, IRF2BPL, PTCH2, DOCK8, BMP8B, MTMR6, GPR179, QRICH2, NOL12, ASB6, RTL6, TNFRSF14, TMDD1, ANXA5, C1QL3, TMEM60, RUNX1T1, UBTD2, SEPHS2, NPC1, MESP1,
TRPM2, GATA5, ADRB3, INPP5K, CEP120, PLA2G15, COL4A3, DSC3, FGF18, FBXO44, SLC41A2, GOLGA6L10, UBQLN1, PNMA8A, BAMBI, JPT2, WDR97, CDC45, UFD1, ESYT2, BEGAIN, HEXIM1, SOX8, LMF1, CALCOCO2,
NEK3, FRMPD1, ACOT12, MLLT6, CNNM4, WNT3, CAMK1D, FREM3, CABP4, WNT9B, PEDS1-UBE2V1, PEDS1, SNAPC5, SGPL1, FAM163B, TMEM107, TWF2, TOP1MT, TERT, HOMER2, TXNDC5, COL1A1, ACO2, TUSC1, FAM78B,
ZNF160, ABHD15, RTN2, MYO7A, JRK, SSX2IP, FAM20C, ATOH7, PPP1R13B, PHF1, RNF38, BDNF, RAB42, TXNL1, SEMA5B, ADM, TLE1, ADGRB2, DISP3, CDK11B, PRSS50, TLN1, FLNA, TCEA2, SSUH2,
GRIK5, CT47A7, CT47A4, CT47A3, CT47A2, CT47A1, CT47A9, CT47A8, STRIP2, SOX18, CT47A6, CT47A5, MCUR1, CT47A12, CT47A11, CT47A10, TLE5, MUSK, AP1G1, BTBD19, RBPMS2, ZFYVE26, NUDT14, KRTAP4-11, BICC1,
TMEM229B, TRIM62, DEPDC1, AGAP5, MAP3K15, EREG, EIF4E3, PARP6, MLLT1, RPL28, DYNLT4, CHST6, ZNF629, GTF2F1, ADAMTS8, AP4E1, MAP3K4, B3GNT7, ZNF618, PPP2R5C, SLC12A6, CDH24, INPP5E, CANT1, ARHGAP32,
WNT10A, HOXD1, RHOT2, SAP130, PAOX, KHDC1L, TSTD1, SLC66A2, HIGD2A, CHST12, TAAR5, RSF1, AAMDC, CACNA2D1, PTBP3, SLC30A1, LRFN1, PANX2, NOP16, MORN5, PRR23A, TIGD2, ZNF473, TBC1D25, ARL4C,
NDUFA8, NELFCD, CITED4, P2RX2, EEA1, PIANP, CCNE2, HECTD1, GOLPH3, ATP4B, POC1B, POLDIP3, ITPKC, ASCL5, SLC22A6, CUL9, GCGR, KCNMA1, PSMD7, GH2, MPZ, AGFG1, D2HGDH, FOXI3, KARS1,
ZC3H12C, DENR, JMJD1C, EFNB2, SOCS1, RPL8, ZSCAN2, PSMA7, KCNK13, LATS2, SFXN4, CYB5D2, BCL11B, RCC1L, SAMTOR, SLC36A4, MRPL13, SLITRK2, GNB1, SCTR, EML1, CCDC92, YTHDF1, H3C13, CHLSN,
AQP12A, KIAA1549L, ESCO1, MT1F, ZNF319, OR6B2, PCGF1, PCGF6, SCO2, ADCY1, EZR, SEC14L5, KIAA2013, ASCL2, PRSS36, SEMA6A, SARAF, RMND5B, ZNF197, INSYN2A, GSTT4, CPXM1, GPR61, ANO10, JMJD6,
PAIP1, HNF1A, FBXO24, FAM107A, SPINDOC, ALKBH1, TIGD7, RABGGTA, LLGL1, MRPL43, STX2, SLIRP, METRNL, ZNF559-ZNF177, LRRC23, TEKT3, HDAC7, CHRDL2, SAV1, RABL2B, SPC24, BNC1, RAB3GAP2, VRTN, PTRH1,
ABCD4, TTLL7, PRICKLE4, TRIM35, ZZEF1, CASKIN1, AK2, SUN2, MEST, OR1N1, DNAL4, RMC1, STAT5B, ENTPD4, ANKRD62, FBXL17, MRPL41, FRMD6, ERVMER34-1, SLC25A15, CD24, DALRD3, SMIM24, KHK, PJA1,
IRAK1, SYNJ1, PHKA2, ABR, ZNF705D, PSMB9, PSMB8, CSNK1A1L, DGCR2, ZNF823, REEP4, EGLN1, GIT1, ZBTB34, NXPH3, PRKAG1, PDPK1, VGF, LUC7L, CNKSR3, CSTB, SLC2A10, STK38, HIBADH, SRSF2,
MAP3K6, HNRNPL, SIGIRR, KIF26A, ZBED1, GATC, DHRSX, SAXO2, INTS6, GPR108, GNG12, B3GALT1, HEXA, DCUN1D2, DUSP12, TNNI3, CD164, TRIAP1, SULT4A1, GSR, ATP2B4, ALX4, PIDD1, TP53I11, DNAJC11,
ARHGAP21, CYBA, IRX3, EIF5B, BACE1, DPF3, EEF2, UBAP1, TRIM65, C1QL1, TMEM115, ZAR1, CARS1, TPI1, CAMSAP1, JSRP1, FGF16, MUC5B, RNPS1, LDOC1, ZNF329, IFRD2, SPMAP2, ZSCAN18, PXMP4,
IRF2BP2, DTNBP1, TRIM47, ZNF324, FBXW7, RRAD, IFNAR1, SH3PXD2A, TNPO3, CNIH2, CCER2, IGSF9B, MAP4, DDX24, DDX59, LAG3, PXDN, CTDNEP1, DMRTC1B, BNIP1, IFI27L1, WASL, PUDP, TSPAN17, TYSND1,
SYN1, TMEM259, CPTP, VIPR2, RFK, NECTIN1, INTS11, PXMP2, RGS10, RFX1, HSF5, TRIM27, HRK, DMPK, RING1, CC2D1A, BRME1, IFT70A, AP3M2, CD302, ZNF44, CCPG1, IMPA1, LRRTM1, XPNPEP1,
WRAP73, GREB1, YIPF3, INKA1, PIERCE2, SYSRN, SIGMAR1, DOC2B, MAN2B2, RASEF, MAP2K2, ZFYVE28, CCT6A, DDX41, LOC102724560, TNRC6C, PLEC, NDUFS6, NFIL3, POLR2J3, ARF5, MFSD2B, CDK4, MSMO1, STAC2,
ANGPTL8, TMEM163, TMEM132A, DNAJC22, USP32, KCTD7, CAMKV, PCLO, SEMA4G, DYNC2I1, MUC12, RFX8, ENDOV, RPS6KA4, ATXN1, FAM168A, GSPT1, ADGRG1, CPAMD8, CD320, SNAP91, CDK2AP2, KLK4, PEBP4, LETM1,
SUCLA2, JAZF1, RBM43, LMNTD2, MIPEP, SYT15B, NKIRAS1, DYNLT1, KLK6, PTTG1IP, MTCL2, SYTL3, DDX51, SSH3, NOC4L, TMEM235, LMTK1, LRIF1, SCRIB, B9D1, DNMT1, MYCL, VPS37D, PGM3, KANSL1,
KIF20B, EFNA3, RNF103-CHMP3, ZBTB44, OSGIN1, HPCAL4, S1PR2, GSC, ZNF443, CASZ1, ALX3, ARHGAP45, TPTE2, EPHA4, CCDC107, GPS2, IPO8, COL5A3, DCAF12, SLC20A1, THAP7, CCSER2, SMPD2, CTBP1, LDLR,
NPAT, LMNB2, PURG, APOL1, KCTD8, WNT5B, WRN, ACTL7B, SLC5A11, TRPC3, COL20A1, LDHD, ATM, PUSL1, BID, PPIL6, MYO6, MPPED1, TTC7A, FOXL3, B3GAT1, SLC7A6, LRRC37A3, KLHL5, KPNA4,
POFUT1, ASMTL, DGKE, ENC1, RHEB, DAAM2, CPSF1, FOXL2NB, NALCN, SMIM10L2B, PID1, PCDHB16, TEX2, TBC1D8, CNOT11, LIN9, CLDN11, FAM151A, RNASE12, WDR47, ZFPM1, ADNP, AMDHD2, RDH10, OLFML2A,
CHD1, SNAP25, CPNE9, GNPDA1, ZNF511-PRAP1, IGLL1, TRAPPC3, RBCK1, CLIC4, CCSAP, FLT1, DPYSL4, TBX18, TMEM120B, NR3C2, MCEMP1, YJU2, NECTIN4, SYT5, LRRC4, FAM120A, LOC102724428, CLCN6, MTHFR, CRYL1,
KREMEN1, PRR5, TMEM263, FAM220A, DUSP7, TEDC1, CIMAP1B, SMIM10L3, ZNF83, TRIM52, CCDC6, SPNS3, KANTR, OR2W1, ASPH, RBMS1, TMEM47, LOC124905743, CCNA2, HDAC5, COL5A1, MPP3, TUFT1, USP24, ST14,
AP1B1, BARHL1, SOCS6, GDF6, CCN2, PLEKHF1, SYNPO, SNTA1, TM9SF3, IFIH1, AGRN, GNB2, LOC102724023, TSNARE1, SGTA, SREBF2, ANKRD28, RRBP1, GCA, ERLN, TTC13, SCRN1, STBD1, EPPK1, ADAMTS17,
LILRB5, WT1, LNP1, ARV1, PHIP, SLX9, IMMP2L, PTGES2, PSMD2, KCNK9, MYOD1, TESK1, CAPZB, PPP1R3B, LMO1, ARPC1A, ZBTB25, PPP2R2C, RCAN3, ZNF653, KCTD12, DOCK7, ITM2C, MSL3, MMP11,
PFKFB3, ZFAND5, RGPD6, TRPC4, TEX13A, RNF213, KLF11, SLC35D1, TXNRD1, ARPIN-AP3S2, SNRPD2, RWDD2A, SIRPG, TRMU, OR13J1, LIN52, SP4, MEF2D, TTC28, DYNLL1, ACAA2, FAM110C, HYDIN, RGPD1, PXDC1,
PWWP3A, SLC17A9, ATP7A, NRP1, PGK1, ATP6V0A2, TLCD2, PTPN9, WDR53, SURF1, SURF2, BSX, SYT10, MYO5B, KIAA0040, RAB6D, SYT2, GARNL3, MAN1A2, CCM2, SRGAP2B, ABCC5, LRBA, MEDAG, CLDN23,
DDB2, ALPK3, SAP25, HOXD10, POLR1D, PAIP2B, SNX3, SHROOM2, DHH, MALT1, TOB2, RUFY2, IGDCC3, TGM6, ATG4B, CPLX1, THAP4, GOLGA4, FAM43B, CBLN3, CATSPERD, MOB3A, TAGLN2, PACSIN2, GSDMA,
KRTCAP2, TP53BP1, CHMP2A, KIF1B, FGF4, IKZF2, S100A4, TRIM46, OR10Q1, BRSK1, GLRB, ZNF593, NEDD1, SLAIN2, NRARP, TGFA, TULP4, INS-IGF2, KCTD1, PGM2L1, ETV6, INS, SUSD1, ASPA, RPS10,
GPM6B, TONSL, RPS10-NUDT3, MTSS2, TESMIN, GASK1A, DLGAP3, SSBP4, MXRA7, TNFRSF21, TNFRSF25, GRK6, ARHGAP20, PAQR4, GTPBP6, VEZF1, VTN, YES1, CD99, FRMD5, ZBTB7C, AUP1, WWC2, PAGE3, LHB,
NCOR1, MEGF9, KLHL34, SOX21, AMOT, H2AC25, H2BC26, DBX2, PRR5-ARHGAP8, VAMP2, NUAK1, EIF2B2, ATF6B, ARHGEF37, NADSYN1, SPTBN2, ALDH2, GMPPA, SCGB3A1, DHCR7, PCK2, PPP2CA, GPX4, HOXA13, RAPGEF1,
AGAP1, EPHA10, ZDHHC21, PDE8B, ZBTB26, CACNA1H, TRIM17, GOLGA8M, SRCIN1, PPP1R3E, ARPC4-TTLL3, MAD1L1, MRPL53, INAFM2, DPY19L1, CCDC188, TRIM58, ONECUT1, SNX16, FGFR2, SLC39A4, NFAM1, APCS, ADPRM, ST20-MTHFS,
RAB5IF, PRMT2, ARPC5L, ICMT, XYLT1, POLM, SEC16A, CPLX3, PELP1, UBE2H, SLC26A8, RYR3, KLF15, MTMR9, PAPOLB, CALCOCO1, EBPL, TRAPPC4, DENND1A, RPS25, KLF4, RBMXL1, MRPS26, CEACAM16, NAAA,
SATB1, KYAT3, RNF228, CCDC177, LHX3, TRAK1, GPR176, ARHGEF17, ATP11A, HSDL1, SH3BP2, TRIM37, DNAAF1, GAMT, SCN9A, PAWR, SMKR1, DHRS7C, DGKK, SLC43A2, SLC30A4, QKI, CELF1, ZCCHC3, ACOT4,
RASA3, VSNL1, POU6F1, ZC3H18, PTPN1, FGF5, SGCE, MIER2, LPCAT4, NCKAP5L, EPHB4, ZNF792, ABCC4, ZDHHC18, RAB41, PRKCA, SGSM2, LMX1B, GRIN3B, CHD6, YPEL5, ZNF132, USP34, RADIL, GRIK4,
BRMS1L, ALOX5, EFNB3, DPH3, TTC16, DRD1, HS3ST6, OXNAD1, NPPC, TNFRSF13C, PKDCC, RAET1L, SPG21, INSR, HDLBP, GRIK3, SNAI3, NDUFB9, DNAJA1, APTX, TM6SF1, SEMA3D, MYO18A, TZMP1, LINC02210-CRHR1,
NTAN1, TCFL5, NPRL2, CYB561D2, ACTL9, HCN3, ABHD14B, ZIC2, FBN3, C8G, IGFBP2, PDCD7, MKKS, KIF1C, EFR3B, SMARCD1, GCLM, NEDD4, PTPMT1, DOCK5, CMC4, TTYH3, RHBDF1, FGF9, MRPL20,
QRFPR, ALPP, FAM76B, RYK, SCD5, PTGES3, ARHGAP26, LPAR2, POLL, LONRF2, SGPP1, ATAD2B, UBXN2A, BCORL1, PRDM4, TNRC18, SIX5, TMEM42, TMEM253, FAM174B, MAPK8IP1, COL23A1, KYAT1, FAM236C, ZCCHC17,
MAMDC2, YDJC, KCNK7, CHST8, ZNF277, UCHL5, SLC44A3, SHC2, UBE4B, EBF4, YARS1, RICTOR, FAM25G, S100A5, ALPL, XRCC1, CAPNS1, NR6A1, RASGEF1B, XPO5, SPAG1, PHB2, EMG1, FMO5, TRPM6,
CABP7, ARL17B, MICAL3, RIMS2, KHDRBS3, DSTYK, PTPDC1, SPACA4, PRKN, ABHD11, WNT4, RAB32, GABARAP, NME6, PRSS21, BLCAP, CHAC1, INO80, AHRR, ETV7, ACOX1, TEN1, PPM1L, MTERF2, MARK2,
COX7C, CASKIN2, FANCD2, CDCA3, RHOD, EMC3, CYP11A1, CAMK2D, ZNF416, KLHDC10, ZNF587, APOO, EEF1E1, TPR, GUSB, CAVIN2, TBC1D16, UROS, CYB561A3, BCCIP, XRCC6, NLE1, FRYL, MSL2, ZNF185,
CARMIL3, GPR155, FBRSL1, DTYMK, TBC1D9B, SOWAHC, SBF2, VN1R2, TSPY2, LRRC59, ARHGEF11, ARMC6, PTEN, UBL3, SLC4A11, KCNAB3, HPN, ATP9A, XPNPEP3, NUDT8, ARHGAP9, STRN4, DKC1, FAM169A, ATP6V1H,
PPM1N, CCDC184, ZC3H6, ZNF347, TDRD3, ZDHHC14, TMEM190, FAM237B, ZNF891, ZNF10, GGNBP2, MPPED2, SF3B4, ACAP2, TNNI2, ACSS1, VAMP5, WDR82, COL4A4, MTFMT, TBX10, FFAR4, ADAM10, MCU, ZSCAN30,
SEC14L2, TXNDC15, AGFG2, ADCK2, SLC10A1, MCIDAS, ZNF768, PNLDC1, SPNS2, TIAM1, MIMS1, PRKCB, RNMT, NID2, SHARPIN, TMCC1, DBNDD1, TMEM120A, MPST, SNCA, RGS2, CLDN9, WAPL, CATIP, BICD2,
HASPIN, CERS3, LRRC47, EMC8, ZNF154, LGI3, SFTPC, MYBPC2, BAX, CEP131, CAPN9, FABP5, RAB11FIP3, MIS18BP1, PCSK1N, TMEM210, RARS2, ORC3, CCNL2, SLC38A7, TMEM150A, FAM227A, CBY1, TJP1, FGF22,
NDUFA10, LZTS3, COA8, EVA1B, PALM, TJAP1, KIF14, SHH, NUDT3, ALG6, TMEM242, APOC2, DYNC1LI2, NUP133, KLC3, ZNF789, CENPO, P4HB, TAL1, RRP36, ELAVL1, COX6B2, LCAT, TMEM234, PTRHD1,
CLPX, ACVR2B, WASF3, SIK3, STOML2, PHKG2, WTIP, MAGEB2, GINS1, ADGRG6, TNKS2, RB1, FZD1, NLRP13, RBM22, FCHO1, UBE2D4, URGCP, RTN4RL2, KIF12, NRG4, NWD2, SNX7, UNC13A, ZNF888,
SLC75A1, WDR7, HSD17B8, TRIM73, IQCC, DNAJC9, CCDC9B, EMILIN3, ANKRD63, CHAC2, IGDCC4, MAGED4, ARHGEF3, ID3, KIFAP3, CD8B2, CCNA1, MPV17L2, PARL, NEURL1B, MFN2, ACADL, RBP1, HRC, TTLL9,
DUSP15, PON3, RPS14, SHANK1, KATNBL1, RNF207, INTS10, AQP12B, CCDC158, RPRD2, CHRNB1, SLC35B4, CATSPER4, ARL8B, CIMAP2, DLGAP2, RIPK1, WFIKKN1, CYP46A1, FGF11, COLGALT1, TCF7L1, PDLIM1, DUX4, DEFB1,
MRPL3, FNDC10, DPH1, STON2, SMYD4, SUN1, CASK, ATP8B1, ANKHD1-EIF4EBP3, MAGEA2, OR2A4, CSAG3, CNNM3, PPP3CB, MRGPRF, AGAP9, RELT, TRPM1, TERF2IP, C1QTNF6, RGS8, ENTPD8, GRB10, TMEM132D, CDAN1,
SMURF2, NUDT5, EPC2, BTN3A1, ZDBF2, PELI1, SLC8B1, SANBR, OIP5, TBCC, ZNF157, CYLD, BGLAP, VWA5B2, RAB11FIP2, PRUNE1, SPACDR, MRPS2, RWDD2B, LOC102724652, TTLL11, MATN2, EPS8, SERPINE2, SRFBP1,
PTPRK, REXO2, TAB1, DUSP8, FKBP3, KRT6C, KRT6A, VWA3A, GREM2, KCTD5, N4BP3, PIGG, GAS7, ZNF721, ITGA8, TSPY8, TSPY4, KANSL1L, ONECUT3, SEC11A, WNK4, MAF1, SPACA1, GNAQ, KIAA1671,
LAPTM5, PTK2B, CLBA1, TSPY9, TIMP1, ADCY7, DRAM1, HIBCH, CFAP46, SATB2, POMGNT2, PGGHG, SV2C, ANKLE2, KRTAP10-5, PTAFR, GADD45G, LRRIQ3, MATN1, CABP1, FAM120C, HLA-DMA, RALB, NDST2, ISG15,
FPGT, SEPHS1, FPGT-TNNI3K, ODAPH, DOC2A, TENM1, GMPPB, CLEC16A, PSTK, PKN1, OR5C1, LOX, PPP1R16A, APOBEC3G, ZBTB7A, RILPL2, ZC3H12B, GNG7, PAQR5, FADS6, GH1, NAT14, ZC4H2, DICER1, BTAF1,
ANXA11, ZBTB20, BTBD9, EFL1, SEPTIN11, ADISSP, ZNF837, NIPAL4, METRN, HSPB9, ZNF212, ACAD11, SDHD, PSAT1, MSL1, TIMM8B, CYTL1, FAM221B, LILRB4, APOA4, FN3KRP, PGAM2, KIRREL2, ATP2B1, SOCS4,
NOM1, NSMCE3, SCUBE1, VPS35, SIGLEC1, LAMC1, ICA1, ZNF639, ORC6, CNGA4, ENTREP3, KCTD15, CRKL, NRDE2, RSAD2, AIDA, PEX11A, NR1H4, RAP1GDS1, PRB2, KCNT1, WDR93, TBCE, H1-0, PLPP4,
ABLIM1, BUD13, DNAH17, KRT19, PPP1R12C, HOXB5, HMGN1, ARHGAP30, RAB1A, LRRC8B, TAF8, CCND3, C1QC, MATCAP1, TMSB15C, TEX22, EXD1, DOCK11, PAGR1, ST8SIA6, CELF5, SCYL3, SLC9A3, C2CD4C, HTR6

Link: https://ncbi.nlm.nih.gov/gene/79862
